Compound: Adrenochrome
Species: Homo sapiens
Database: Probes & Drugs

Targets (5):
- FFP: biochemical pActivity 5.25
- MAPT (microtubule associated protein tau): biochemical pActivity 5.25
- RECQL (RecQ like helicase): biochemical pActivity 5.55
- TDP1 (tyrosyl-DNA phosphodiesterase 1): biochemical pActivity 6.65
- THRB (thyroid hormone receptor beta): biochemical pActivity 4.3
